Organism: Rattus norvegicus
Source: Gene Ontology annotations
Aspect: cellular component
Evidence codes: IEA electronic annotation; ISO sequence orthology

Genes annotated directly (1):
- Septin6: located in, IEA; ISO

GO term: septin collar
A tubular, hourglass-shaped structure composed of highly ordered arrays of septin filaments; in budding yeast cells, the septin collar forms from the initial septin ring by expanding into the daughter cell.
Identifier: GO:0032173
Synonyms: septin hourglass
Parent terms: is a septin cytoskeleton; part of cytoskeleton
